Organism: Homo sapiens
Source: Harmonizome dataset TISSUES Text-mining Tissue Protein Expression Evidence Scores (part 2 of 2)
Set type: tissue
Association: protein-tissue associations from automated text-mining of biomedical literature
Measurement: association by text-mining

Genes, continued:
NETO2, PLEK, SYK, LY6H, ERF, AGRP, NXN, PREX2, NAA10, SMCP, CSK, GPX2, SLC25A1, BCL6, ALG5, SGF29, HOXB4, SH3GL2, COL4A5, SERTAD4, TAS1R3, PRSS30P, TGFBI, HSF1, SKP1,
MVD, MAG, A2M, GTSE1, GRM5, CYP26B1, OR10A4, MYO6, ITM2B, SETD1A, SSTR5, PON2, IRF2, CDK2AP2, PCSK7, CRABP1, SSTR4, PANX3, HPS4, BAG1, KLHL20, SPTA1, GART, FOXG1, ZMPSTE24,
MARCKS, STK26, OPN3, SIX5, FABP9, PRSS38, MAT1A, DFFB, JDP2, TTN, AK6, POU5F1, PODN, NR1H3, PLA2G4A, SRCIN1, AMER1, TNS1, CFD, COXFA4L3, PADI4, DNAH5, PEBP1, ANXA4, FMN1,
MAP3K8, BIRC7, MRPS33, EXOSC9, BRAF, OR6B1, IKZF4, GSTM3, CHRNA7, RPL13A, LIF, CD37, BRD4, AMBP, HOXD11, FER, GALNT17, ARID5B, RASSF1, HELZ, LIN54, HYAL2, OSCAR, HNRNPDL, CDC42EP5,
ZIC1, NMT1, NUP133, MIER1, CATSPER1, APLP2, MIR145, PIM2, AHRR, ZFP36, KRT27, IRF4, OTUD7A, JKAMP, LCE1D, LCT, DEGS2, KCNK9, EP300, SFI1, NR1I2, GGA2, LEPR, SNAI1, CYP2C18,
SAMD8, WNT3, FANCI, CHMP2A, IL18BP, PNPLA6, SLC30A1, RIPK4, ZW10, PAQR3, RMND5A, BAGE2, BTG3, CYP2U1, CEACAM6, TRAPPC9, CA14, CSF1, ROCK1, NCOR1, PNPT1, NCAPG2, NCAPH, BACE1, LCE3D,
MOB1A, FOXO1, PDE1A, TERF1, CCNE1, TPT1, DAPK1, MAGEC1, ASMT, CDH5, TNFSF4, MDH1, LMAN1, HDC, ASIC2, TMTC3, CTBP1, CLCN2, WWC1, OR2B2, SLBP, WRAP73, LY6K, NPAT, CCL1,
SAT1, ITGAV, ABCF3, FAP, KRT28, ABCF1, AIFM1, KRT26, DSN1, EGFL6, NPNT, ABCD4, CCND3, ABCE1, GNG2, CYP2R1, MCRIP2, NIBAN2, HMGN1, SASH1, MIR27B, CSE1L, ENPP2, DBF4, SCGB1D1,
SLFN13, ITGA10, PCDHB16, RAB37, BARX2, GADD45B, TCF12, SH3GLB2, VPS16, MYBL2, AMFR, FAM120B, SBK1, PSMD14, PPP1R14B, DEFB127, CIMIP1, IGSF8, ATF1, FZD5, FCGR1A, NME3, NME4, GCSH, ADAM15,
AXIN1, ASB6, BLVRB, CD47, KIR2DL4, TFAP2E, RPSA, NEU3, MLXIPL, MYO18A, ALDH3A1, EIF4A2, ARF6, UPRT, IFNA4, KISS1, GPRC5D, PLEKHM3, SLFN5, NUBPL, TOP1MT, EDN2, RASEF, HMGN2, BANP,
MGMT, BRMS1, XAF1, BRMS1L, CDK10, FOXN3, SP8, CASP6, DEPTOR, TNFRSF10A, ARL6IP4, ARHGAP1, SMOC2, PMS2, ANTXR1, HS2ST1, GALR3, PLD1, HAX1, NAT1, CNGA1, CDH20, GAS1, ITSN1, CASP2,
CTC1, MAGEA1, TSPEAR, TFPI2, PCCA, ENDOG, MYO1B, HSPB1, PAOX, SPRR4, IL6R, ATRAID, HOXC11, GPRC5C, AK2, MOCOS, KRT40, HNF1B, ASB17, KLF16, ENPP6, SKIDA1, PKD1, MGAT3, IPO13,
ESD, ALCAM, MAGOH, USH2A, IFNE, PTP4A3, LYPD2, SIK2, BLM, BMP5, XG, RPL14, MARF1, ZNF287, B4GALNT1, STK17A, AZGP1, HAUS3, RPS27L, SLC4A1, CRYBG1, WNT16, PRDX1, FKBP14, CD226,
CADM2, SYVN1, VILL, POLR1E, ALDOA, CXCR4, CALHM6, SDCBP2, KREMEN1, PMAIP1, ENY2, PLCD1, CD2AP, ANAPC1, CASP10, IL6ST, ZC3HC1, NME1, EPHA3, RAD50, SIN3A, PDIA3, HLA-DQA1, PTRH2, TNFRSF25,
ATG5, FGF22, DHODH, CDC20, KIFBP, THRA, UBE2M, TRPC1, PBK, CENPF, TXNIP, CRISP1, IQGAP1, PLPP3, IFIT2, PIMREG, IRF9, BST2, ZDHHC21, TRAPPC8, TUBBP5, TAPBP, FUT5, RAD51, MCL1,
RAD17, LOC102724852, BCL2A1, DUSP6, MIR19A, ST8SIA1, MAGOHB, NBPF10, ADAM23, ABCB8, RPS21, CHPF, TUBBP1, PIAS4, ZNF396, ITGA1, FABP7, PC, DPH3, EIF3CL, CUL5, GPRC5B, LBX2, TFDP3, PPP2R1A,
ORAI1, DDX56, COL21A1, CERS1, GSDMC, GNGT1, MCM6, RIN1, BUB1B, ARIH2, TCF20, UTF1, PELO, NPC2, UNC5B, HTN1, XPO1, SNRPE, ZNF224, PTN, PGM3, UNC50, BTG2, NBPF1, HCAR1,
IGLV3-19, SEPTIN6, SLFN11, ID4, KRT39, CDKN3, DIO2, BHLHE41, MCHR2, TARBP1, RGN, CLRN1, EPHB4, H2BC11, CYTIP, UGP2, TAF6, ANKRD6, EPHB2, UNC5C, NXPH4, ARHGAP27, CNKSR3, RAB13, BECN1,
H2BC26, H2BC18, RECQL5, THAP5, TLE5, IRAG1, CLEC4A, H2BC9, H2BC5, BAG4, H2BC1, PHAX, TRIM6-TRIM34, TRIM34, TXNRD1, CTDSPL, GPM6B, SMOC1, SAPCD2, CERS3, ABCC4, PXDN, MAN2A2, PIK3C2G, STX7,
IGF2BP1, H2BC7, H2BC4, CDK13, KCNRG, SLC2A11, CCDC6, ADAM22, ASS1, TRPM7, FZD4, CCNF, CNNM1, ZFYVE16, TOX2, DNASE1L1, CDC6, SARNP, GTF2H5, RPL36A, CCR4, DDX60, PDCL, IL4I1, ASB2,
SRP54, RPS13, GALK1, ENOX1, MYH7, MOB2, NEUROG1, PKNOX2, RPL21, EIF3C, RHAG, HSPBAP1, CRNKL1, MTFP1, IL36A, UBE3C, ARID4A, CDH7, PSMB2, ADAMTS9, NNT, SPAG11A, LTBP3, FANCD2, RAB23,
HSP90B1, HOXB6, RPL9, CRLF2, RAB3A, ACP7, MIR107, EIF4A1, PAX7, CIT, HOXC10, MAP2K6, NDUFA13, E2F7, LTBP2, HADH, IL26, PDCD6IP, PHRF1, RBBP7, CDH19, PDGFA, CBL, CCN4, DHDH,
UGT1A3, FZD10, HIPK2, RPL10AP3, ATF2, NSDHL, AHSA1, THTPA, GALT, VBP1, RAD52, EPN1, GALNT1, RGPD1, DDX19B, CCNC, DOT1L, TAFA4, ETV4, SPMIP6, HOXA4, LIMA1, CIC, CHMP4B, MAGEA6,
NANOS2, LAMP2, DDX43, LOXL2, PLPP7, BMF, MSH5, CARMIL2, MGST2, NDUFA9, PIK3C2B, WSB2, ZNF254, CLDN10, CUL4A, SOX15, ABHD5, MKNK1, TNFSF12, HPD, ALDH4A1, TCOF1, TNFRSF10B, RPL36AL, MAP1LC3B,
TEP1, CLEC4E, IER5, RACGAP1, NLK, SPRY2, NRCAM, PRSS12, RPL10A, RBM15, CRIP1, IGFBP1, CXCL16, SPI1, HRG, DUSP16, MVB12A, POLR1A, IL13RA1, TICAM2, TRAF7, HYAL3, KLRG2, MYL9, CLEC2L,
CLTC, UNC119, DTL, DNAJC4, BHLHE40, PHLDB2, GABRB1, PKD1P6, ARHGEF16, ROCK1P1, APBB1, ADGRF4, AKT3, HOXC4, G6PC1, TIPARP, IFNA21, PCDHGA10, BCAP31, NOD2, TEX101, MAFB, EPB41L4B, RECQL, NDRG2,
DVL2, SOX21, CDK9, BZW1, BMP8A, SEMA4C, MAGEA4, IL10RA, GALR2, RPL35, ELAVL2, SCNN1A, SKA1, RHEB, SENP6, TNFSF18, OPRPN, EPHX3, MAP3K1, DLEC1, REC8, SMARCE1, RBMX, CYP4F11, RGMA,
PKDREJ, LY6D, HHIP, VPS35, SNX16, REG1B, IFNA17, OPN1SW, SRXN1, RPL18A, CINP, SH3D19, JAM3, UBQLN1, HDAC3, MAN1A1, CYP4A22, CHDH, HNRNPAB, KIF25, SARDH, ANTXR2, UBL7, CARM1, RORC,
RPS27, SLC29A3, DUOXA1, KIF4A, NAALADL2, UBA2, BEAN1, RBMS1, DHRS1, SSX4, DGKZ, SSX4B, MBL2, RPLP1, PLAUR, C19orf48P, SULT1E1, CLK1, NUF2, USP15, NXF1, PSME4, PRAME, WDR1, SUPV3L1,
EIF1, TOR1A, RAD18, ZMYND10, PDHA1, SV2A, LMNB2, U2AF2, SNAI3, GPRC5A, SYNPR, CMTM5, TSBP1, PROX1, VDAC2, MFSD1, TBC1D20, POP4, DUOX1, MBTPS2, RPS2, EBF4, QNG1, FGF13, TMEM11,
CPA2, SLC22A3, AQP2, PTPRG, EXTL2, MPG, HAVCR2, SSX1, PMCH, CDY2A, RLBP1, SLC22A2, NPM1, PCDH1, USH1C, ACVR1B, TRAF4, EFNB2, TOMM20, FCGR2B, NKX2-8, CRYM, SCUBE3, SLC35B1, CA12,
MSRB2, SYN1, TMX4, GZMK, PRDM7, ROPN1, WDR62, DERL3, H2AC14, H2AC7, H2AC12, H2AJ, NMT2, MACROH2A2, RAB17, PAK5, H2AC17, H2AB1, H2AB2, H2AZ2, NR1H2, H2AC11, SAE1, GRIK1, TSC1,
GINS1, H2AC8, H2AC4, MED30, WDR76, ABCC2, RPP40, PLAG1, CAPN3, CEACAM1, LBX1, SCNN1D, NCR1, APRT, ADAM12, LGALS9, SF3B1, MACROH2A1, P2RY11, PPAN-P2RY11, BPIFB2, CTAG2, ZFP42, PLXNA4, SYT16,
CCN1, PDZD4, SYNJ1, ASTL, GJA4, VAMP7, GGT6, ECE2, NUP50P1, HES6, CD79B, IFI35, TSR2, LEFTY1, GPR4, NCAPG, GGTLC1, RAB33A, RPS6KA2, CXXC5, ST7L, FANCC, GNMT, HNRNPL, GDF3,
IRS1, COL4A2, CHRM3, NSD2, RAD54B, S1PR2, PPIF, SLC30A3, NFE2, PIWIL1, RPS14, GGT5, KIAA0586, GGT7, UGT2B17, BAMBI, FBXW4, NUP50, FLNC, NPAS4, PARP2, NFYA, RBBP4, AP1S2, CTRC,
SEMA6A, HLA-DQB2, ERO1A, TFAP2B, DDIT4L, PDLIM2, MXI1, ARHGEF7, NUP93, CTSF, MSMB, TCEA1, PPP1R14C, MRTFA, MATN4, TNFRSF17, SLC22A1, JPT1, STOM, F8A1, F8A2, MYH11, RGS19, ATP5PF, RDX,
CSF2RB, NETO1, CDC37, NRG3, ACIN1, MEP1B, MAP3K20, TNFRSF18, CHRM4, UTRN, IGSF11, MEP1A, PEPD, FLNB, FAM220A, EPB41L5, INCENP, SLC1A1, MIR363, LEPROTL1, ATP6V0A1, SUMO3, FGF20, HIP1, GOSR1,
ZNF384, TMPRSS2, GLYAT, RHBG, CIP2A, RGS3, SLC25A29, DBN1, AAMP, CHD1, STRAP, CDC50B, USP13, AFF2, KCNIP4, AQP1, TPP2, GPRASP1, AARS1, CDC7, CA11, CAPZB, BUB3, PFN2, LLGL1,
ESAM, GYPC, GGA3, KCNA4, SLC25A4, AKAP12, POLDIP3, MIRLET7B, RPL5, TMOD4, TBATA, ACSM2A, RHOJ, RALGDS, GGCX, IMPDH2, USP18, XPNPEP1, PRDX3, SLC12A2, PIK3C3, GPR19, SPR, ARHGAP35, CNTLN,
KDM7A, SEMA6B, CDCA2, IL21, GRM8, SERTAD1, ULBP2, DKK2, SNAP25, ARHGAP22, PFN4, MOAP1, IFNAR1, STIM2, GLIS2, HNF1A, MMACHC, PDCD1LG2, RHCG, EPHX1, AGR2, GSDME, HMBS, HPGD, PLA2G2A,
TAGLN, SLC4A3, GML, STIM1, HDGF, ADGRG1, NFIA, GLCE, GALNS, MIRLET7C, PDIA6, VEPH1, PPP1R15B, DCX, ZNF174, IDE, PAX4, SEC23B, PIP4K2A, SSX3, GPHRB, AP1S1, FCGRT, CDK5, DHRS2,
GAS2, ADH4, RALY, AKAP1, PIK3R3, ABCA9, NDRG1, SCX, MMRN2, PAX9, YWHAQ, PNMA6A, SLC25A11, EVI2B, INPP5E, RPGR, PSMA3, HOXD4, ATIC, SEMA3C, MDH2, GAD1, ST8SIA6, CTSG, CAMK2G,
STK38, HSPB8, NRP2, TAP2, CAPZA1, CYP4A11, MSRB3, HSPH1, FPR1, PDGFRL, EEF1D, ETFA, DDT, IMPA1, GPHRA, MVP, PANX2, GALNT6, ACSL5, BIN1, DIDO1, SLC33A1, MTF2, PCSK2, MDM4,
PPM1A, SORBS2, ALG1, PCYT1B, AIMP1, INHBA, CHST15, BCL7B, ZNHIT2, RAPGEF3, ABI1, SSR3, PRDM1, GJA8, GBX2, IER2, POLR2G, PDE4C, DUSP4, AGR3, SPNS2, MIA3, SSX8P, CIRBP, BHMT,
F11, DTYMK, CAB39, ITIH3, PCDH18, ZMYND8, SP2, ACOT12, TRRAP, RPL23A, SSX6P, GPR87, CHD4, RALGAPA1, RAP1GAP, MEIS1, HSF2, SOBP, NDUFB7, DNMT3A, CCKBR, IFI44, FNDC1, FGF6, SAP30,
P4HA2, UFM1, PILRB, P2RY6, PIGR, PTPRU, DOCK3, C21orf91, CWC15, AKR7A2, TNFSF13, H2AC6, MSRA, LEPROT, LMLN, HOXC6, RAPGEF1, RNF139, GBX1, TSG101, DEPP1, TRDN, RRH, UQCRC1, LZTS1,
UGT2B10, PLK4, STMN1, SFRP1, SCNN1G, GCK, C1QTNF9, RPS6KA3, PAM, ACD, TRIM2, AMOTL2, RHOV, PCDH11Y, GJC3, NT5C, PKD1L3, WDR83, RANGAP1, BUB1, ZBTB10, IL36B, HBP1, CALCR, TUBA1B,
MXD1, ATG7, PRDM10, SLC32A1, LOXL3, NRBF2, MAU2, UBE2D3, TEC, CTAG1A, PSMA5, MSRB1, AHCYL1, FAS, TIRAP, SEMG2, CCL28, ABCC3, CDKN2D, KCNJ1, SELPLG, SPEF2, STAT5A, PTPRZ1, KLK2,
GNB5, MAGED1, NOP53, PCDH11X, MIR197, SEMA6C, IFNA8, WNT11, GAGE12I, NAT8, ADSS2, CST2, ACSM3, CSHL1, LRRFIP1, NAP1L4, PLCB2, ASXL2, SRSF9, KDM5B, SIVA1, PIK3CB, MAL2, AK7, LGSN,
LOXL4, HHEX, ADCYAP1, MIR100, NABP1, HNRNPA2B1, ACO1, CD8B, GNAT1, PHF20, ATP6V0A2, TDRD6, LFNG, PRKACA, CD177, SSH3, ATP1B2, CDK7, CTAG1B, ISG15, RHBDF2, SH3GLB1, SDC3, PNRC1, MLLT6,
ATP1A4, LRRC26, TMIGD2, TBC1D16, DBP, AGTR2, MED6, DEFB105B, GRIA1, EPB41L3, NBEA, TNFRSF10D, MSH6, SPRR2B, DCK, RABGGTA, POPDC1, CEP55, SLC39A7, MPDU1, MOB1B, OPN5, ATF6, OSTM1, PRPF19,
SPTLC1, CSAG3, CSAG2, GJB1, CUL2, UBR2, CSMD1, FAM120A, CLDN12, DHRS3, MLLT3, SLC25A10, SUGCT, PA2G4, RASSF9, TUBA1C, MEIS2, PSMC6, ATP13A3, TUBB2A, HM13, GNAT2, NOP2, TXK, CDY1B,
MED21, KLRC1, NUB1, SMPD2, SLC39A5, IRAK2, KRT6C, HOXA5, ANO9, FAXDC2, IFRD2, CDK5R1, SLC16A1, CNN1, CBLC, OAS2, COL22A1, USF2, PCDH7, MAMDC4, PCDH9, SLITRK2, CAPN2, SSX5, EIF5A,
YWHAG, FGF21, MAP1B, GCAT, CUX2, GSTA5, NHLH2, REG1A, WDR46, SLC23A1, CD70, AFF1, FCGR3A, KLHL2, ACTN1, UGT2B7, FAM53B, CES1P1, SIRT2, PRIMPOL, KCNC4, PCDH17, ABCC11, ELP6, CIDEB,
KHSRP, SESN2, TUBB, DSCR8, ARL6IP5, CAPN12, NAPA, APBB1IP, MAP3K13, KERA, MRPL3, CNTN6, BAP1, COBL, MYSM1, MAGEC3, CAMLG, DHRSX, RGS1, KAT6A, CIAPIN1, EPM2AIP1, RNH1, SREBF1, MLLT1,
MARCHF6, LAPTM4B, S1PR3, FLOT1, RAPH1, EBP, FAAH, KDM4B, SUMO2, YBX3, NSF, PPARGC1A, NSD3, TMEM123, SGK1, ENGASE, SLC30A2, KHDRBS3, SLC8A2, RHOU, KLRC2, CACNB3, TM9SF4, TRIM28, LINS1,
RAB36, SUCLG1, GALNT14, MORF4L2, CLMP, OGDH, IRS2, SSR1, FUZ, CLTRN, FAT1, EEA1, PTER, ADH6, NHERF2, WAS, PPP1R3C, MORF4, BMP8B, GNAZ, ZNF185, ACKR3, TMPRSS11D, MTNR1B, BAIAP2,
NUP88, TLE3, CREB3L3, SPRED3, TNFRSF10C, ABCD3, ANP32A, MAGEA2, ERP29, CDCA4, GRIN3B, SFXN3, CTNND2, FBLN7, TOP3B, PRSS58, H1-3, OTX1, PLP1, GDF5, EFHD2, CA5A, NUAK2, SPRY1, CFP,
SNORA25, ALDH5A1, MBOAT2, BLOC1S5, S1PR5, FLT4, HSPA1L, MAP3K9, SFXN1, RAB3D, GLRX2, DEF6, ELOVL1, KIF5B, PSMB5, HMGCS1, AP3S1, ZNF12, SLC1A6, MT1A, GPR174, PCDH10, TADA3, WNT9A, TNFAIP8,
ORC6, BNIP3L, ACOD1, ACTR2, BIRC6, PPP1R9B, HTN3, KDM5D, UFC1, ATP1B4, EDEM1, GPR155, LAMTOR2, ING3, CTF1, NOM1, HMGCS2, KLK10, MAP3K12, GK, NCAM2, DEAF1, HMX2, MYO1E, AIG1,
NEK11, MFRP, EMILIN2, SOX13, ARG1, GFI1B, WFDC1, INSC, MYO1C, NEIL1, FBP1, RPL41, NOS1, MAPKAPK2, MTREX, STXBP1, SPTLC3, ATG12, MARCHF7, EHMT1, TYROBP, RTN4R, TUBD1, EZH1, PCSK9,
DGAT2, SULT1A2, STAB1, KIF13A, MIR214, FZD7, CLEC3B, PAFAH1B1, NEDD9, IGKC, G6PC3, ESM1, ZP2, HYOU1, SLC7A5, EEF2, TLE4, ADRM1, HES4, MARVELD2, PLA1A, ADORA3, TNFRSF4, SLC11A2, RAG2,
SSR4, RNF34, FRZB, IFI44L, TRGV11, ULBP1, FAM9B, GPR55, XKR6, SHROOM1, SLC35E2B, LHB, SPMIP9, TEX35, OOSP2, SLC30A4, CTBP2, RAB5B, GEN1, SLC17A8, PHEX, FMO3, FBLN1, TNR, HDAC7,
MAGEH1, SEMA7A, PKIG, IGHV4-34, IPO8, MCOLN2, KRT23, POU4F1, ATP2B1, KIFAP3, ADAM19, TSN, OR4M2, SAXO6, RANBP2, ATXN2, P4HTM, TUSC2, PHB1, GAGE1, ARL6, FARP2, MCAT, PDCD11, TXLNG,
UBR1, PSPH, ISL1, MOGS, CMTM3, PALD1, POLK, PRP4K, MYOM1, STAG3L3, STAG3L2, STAG3L1, RRAGD, ULBP3, GDF7, PFN1, GLRX5, TPPP, IGF2R, CD244, SIAH1, IGF2BP3, SACK1H, NECTIN2, RBL1,
RHOF, DLC1, DNPH1, PIK3R5, TLK1, RPL32, PLXNB1, MIR210, ADNP, PRDX4, KLHDC3, MMP16, SLC35B4, SLC2A14, CASQ1, IRAK4, SLAMF6, HDAC8, CLK3, SUN1, THEMIS, EIF3F, GADL1, ZBTB12, TBX4,
CASQ2, BTBD9, MYRIP, ATP8A1, LAMC1, MAP2K2, TNFAIP1, PLA2G15, DENND2D, CYTH2, TMEM69, ARHGEF6, BMS1, SPG11, GRM7, SORL1, PLIN3, CERS6, PARG, GLO1, TAS2R9, TAB2, VAT1, ADCY10, TNXA,
HRK, TNXB, GRIN2A, TMT1A, ALX4, RIMS3, ULK1, KTN1, MLYCD, RREB1, EEF1AKMT2, NCAN, PPP1R17, DLG5, PLP2, MAGEA12, GAGE12F, IQGAP2, ALPI, NCK2, SPHK1, STK4, IGFBP7, ARMC1, PSG3,
UMPS, MCPH1, VPS72, AIF1, CENPE, STAP2, ICOSLG, TAF4, GRIN2D, FLRT2, PATE1, BIN2, DEDD, IGLV3-9, LSR, LIFR, RPAIN, PSME1, TNNT1, GPLD1, FCGR2A, DDR2, PDZK1IP1, FIGN, PTGR2,
TBC1D4, PRUNE1, UNC45A, ITGAD, MAGEB2, SPPL2C, CDC16, GPR132, MAP4K5, RAMP3, APLF, SCOC, PFKFB2, PCDH19, SLC39A8, AADACL3, S1PR1, LILRB1, PRKD3, CDKN2C, HLTF, GPR18, SCAF8, TP53I3, SCG5,
ELP5, SLC39A14, VANGL2, RFK, DSCC1, AQP9, TSPAN8, PSMA7, IL11, PSG2, HIF3A, LRSAM1, PITRM1, FGGY, DUSP5, PLPBP, CNTNAP1, CYP26C1, ATG16L2, SRD5A1, BAALC, AGPAT2, CD248, GOLGA6B, GOLGA6A,
CYRIB, TXNDC5, CCL14, RIOK1, SLC5A4, CHRM1, GABBR1, TMEFF1, RASSF10, SRI, ACP4, ST3GAL5, RAE1, HOXD9, TRIM25, ADAM28, CNTN1, SVOPL, PTPN2, GATM, PAX1, SLC35A2, AACS, LYVE1, SLC26A2,
GTF2B, AVPR1A, SSR2, GNA12, TMEM59L, EMX1, CYSLTR2, CLU, UBASH3A, KATNAL2, OR2D2, CSNK1A1, CA5B, DDX53, HTR3B, LIMK1, TBX5, ADRB3, AEBP2, RNF19B, FBXO15, MRPL40, MRE11, GABRQ, FAT4,
MICB, ADD1, EBAG9, DOCK10, ECHDC2, CXCR6, DEXI, HES1, ERCC6, POU4F3, FTSJ1, TAS2R4, YWHAE, TXN2, SLC71A1, RECK, MAGEB3, TRIM39, SYNJ2BP, PON3, CDS2, BTLA, THAP11, FOXK2, EPHA1,
MLN, TLE1, SUGP1, PSMD13, GLA, CFHR4, UBE2D2, KCTD5, USO1, FLVCR2, LRATD2, CNTNAP5, CLASP1, CLIP2, RNPEP, NR2E3, PAPOLB, SMAD9, MPV17, ARAP2, SYCN, PDE4DIP, MYADM, MRFAP1, GPRIN2,
BCAN, SRSF10, NMUR2, CHGB, SLIT2, TNFSF11, ASPM, SLC35D3, CLEC9A, GABRA6, MIOS, SYNPO, LPIN2, MUC7, PARD3, ZNF124, ACOT13, UTP6, C1R, CNOT8, BEST4, KDM1B, RAMP2, SEC24B, DAGLB,
AASS, RAMP1, CES2, TWIST2, C11orf40, GALE, DDIT4, NGB, EIF4ENIF1, DDAH1, DDX21, PPP2R2C, TAS2R13, DCLK3, FYRD1, HOXA11, PPCS, MAGEA10, C1QTNF6, IL22RA2, CLDN8, ZNF83, ING4, SMC5, STT3A,
FNDC3B, TPM1, PRB3, PPM1M, VENTX, MCOLN3, MX2, NECTIN4, TPI1, PALLD, RINL, COPS8, RGS4, PARP16, USP8, RPE, CX3CL1, KDM4C, ARHGAP42, SNCG, HDX, FLRT3, IRF8, TRGV7, CACNA1A,
SMC6, ADRA1B, UCP3, TSSK6, PIK3CD, STAT5B, TBXT, CHL1, MYH6, GRIA4, NUPR1, ANXA7, MRPS12, MYOZ2, GABRB2, MED23, PMM2, SOX4, ACE2, SIPA1, NUDT21, PLCE1, INSIG1, TRGV8, PIGN,
MPEG1, VDAC1, SPANXA1, SPANXA2, MTUS1, CLTA, SGO1, PEF1, POLR2J, GCNT4, GLRX, WLS, MOCS2, DLK2, EPHA5, OIT3, GABRD, DLG3, PRKAB1, MYO5B, TRHR, DACT2, OR13F1, CFAP45, CASD1,
AHCY, KLRG1, PRAMEF20, MTRR, SPAST, ADRA1A, MAGEA8, SSX2B, PVR, HLCS, SNRPA1, KSR1, WNT2, MXD3, KIR2DL3, DCAF7, TMEM54, MBD3, EXOSC10, SLC24A1, LILRA5, KDM4A, PGLYRP2, SPAG1, KCNA2,
TKT, SDHAF2, SRPX, CKS1B, POU4F2, BRWD3, SMOX, THAP3, PCDH8, ARHGEF17, DNAJA1, SRP68, SUDS3, AAAS, EXTL3, MFAP2, ANOS1, ATP7A, PXT1, ROBO1, RAD21, ADAD1, SCIN, GCGR, P2RX1,
VWA5A, EIF4B, ZNF347, GTF2H4, GPT, GIPC3, GOLGA2, ACP2, ATAD5, MYBPC1, TMEM74, EIF2AK1, RPS24, EMX2, HFM1, CBR4, KCNA1, STOML3, PIBF1, ATP6V1D, RAB4A, HTR1D, P2RY10, MDN1, SPA17,
NAV3, SYCE2, TBL3, COL3A1, NSL1, UGT2B15, GAB1, SUV39H1, ST3GAL1, PNPO, RAD51AP1, ATG13, CCNT1, NR0B1, AVIL, STAU2, CRTAC1, PLXNB2, TSLIG1, IFT27, TRAF1, PES1, ST6GALNAC2, PSTK, ADAMTS1,
SLC6A6, ACOX2, BLOC1S1, FBRS, PHF19, DOK1, CITED1, GAPT, CLCA4, GTPBP4, CYTH3, MAS1, ART1, ABAT, P2RX3, CEP131, TAF9, H3C6, UACA, TRIM4, TSR1, BNIP1, NOX4, SQLE, FAM215A,
GBP5, HNRNPU, TNS3, LMX1A, RFX3, SDHB, C1QTNF12, ARAF, SERPINB5, AGO3, NOB1, LIAS, MAP3K14, SLC4A4, SORBS1, RYR2, CACNA1D, MEGF8, PBX1, SCNN1B, GLMN, BACE2, WIPF3, RNASET2, SLFN12,
MYCL, TXNRD2, MIR212, CDH10, TRERF1, ASPN, GPC6, ZNF143, PSMB10, TSHB, STIL, INTS9, EFNB1, C1QBP, GNPTAB, FCRLA, EPHA7, BBOX1, DCLRE1C, SENP3, MIR221, DISP2, DBI, LMO7, MYO3A,
ESYT2, H3C3, GGN, SENP1, H3C10, DSEL, EVI5, SLC9A7, PTK2B, EPHB6, RASD1, CEBPE, SYPL1, MRPL11, IFNL2, PTBP3, FOXK1, TGFA, ARHGEF19, ANGPT2, COPA, BBC3, CPNE4, RNMT, EHMT2,
ACVR2A, ZNF217, OTX2, GJC1, ACER2, VIPR1, VEGFB, L3MBTL3, PPP1R3B, CTHRC1, H3C1, SPAG9, CLCN3, GOLM1, NFKBIE, NR5A2, FOXH1, ASAH2, ERAP2, TPMT, CSN3, FUT7, ZNF32, PEX19, SRSF2,
HNRNPD, REST, FBXO8, MARK4, CA10, PYGO2, NUSAP1, VPS4B, AGT, GINS4, RPN2, SMARCB1, NOXA1, ATP5PO, CEP41, SLC25A40, COLEC12, LRBA, HSP90AB1, AP5Z1, NDUFB11, PRNT, CD101, CCNG1, SEMA4D,
CPN1, DYRK2, TNFSF9, UGT2B11, ATP2C2, JAM2, IRF7, ST8SIA2, TFF3, TMPRSS4, H6PD, SLC31A1, NDC1, BATF2, OLFM4, YBX1, PIAS2, BATF3, ADAMTS5, RBPMS, SLC38A2, KNTC1, PIH1D1, UNC13D, GCNT1,
ADAM2, HRH2, ELK3, ALDH1L1, PKP4, VPS41, ACER3, STRA6, STK40, IFNA13, THAP1, OTUB1, PLAGL1, MT4, DOCK7, NIT1, F11R, CSMD3, CRB1, HPSE2, CAPN5, NPPA, TRPC4, ZFY, NCOA1,
CPB2, TRGV2, ADORA1, SLC26A8, RMI2, USP12, CPAP, AFM, SCRT1, ARHGAP29, ALAD, GPR160, PDE3B, PPP6R1, H1-2, SERPINA6, MATN1, SUSD2, CRB3, HINT1, ZNF410, PKLR, GALP, GFRA4, WTIP,
DYNLT1, CRHR2, SLC16A7, GMPR, PTPN13, TP53BP1, HES2, DHH, PSMD2, FXYD4, NFE2L3, KLHL21, HK2, NUDT6, IGBP1, FKBP7, GCNT2, CD8A, RCHY1, ZEB2, FKBP9, IFIH1, TRAF2, CHRNB1, FKBP15,
PCSK1, NTRK2, STAM, SDS, BRD2, DERA, EIF2S1, RAD54L, TADA1, TCF4, PSG9, MUC17, TMPO, PPP1R10, PICALM, ITGA7, CLEC4G, TNFRSF13B, PLEKHG5, UBE2T, IFNAR2, AARD, CBLIF, CHRNB4, INVS,
CHERP, CBFA2T3, MAZ, DCC, PWP1, PDGFC, GSTO2, APOA2, DVL1, MCM3, DGKG, GNAO1, EPS8, ACOX3, NDUFB9, LMBRD1, MUC3A, ATP5F1B, POSTN, PTPRF

Gene set: epidermis
The outer epithelial layer of the external integument of the animal body that is derived from the embryonic epiblast; specifically: the outer nonsensitive and nonvascular layer of the skin of a vertebrate that overlies the dermis. (BRENDA Tissue and Enzyme Source Ontology, BTO_0000404)
